Organism: Mus musculus
Source: miEAA, GO Annotations indirect mature

microRNAs (31):
- mmu-miR-466q
- mmu-miR-320-3p
- mmu-miR-125a-5p
- mmu-miR-466j
- mmu-miR-466d-5p
- mmu-miR-466n-5p
- mmu-miR-669m-5p
- mmu-miR-466n-3p
- mmu-miR-466a-3p
- mmu-miR-669f-3p
- mmu-miR-466a-5p
- mmu-miR-495-3p
- mmu-miR-466l-5p
- mmu-miR-466d-3p
- mmu-miR-466k
- mmu-miR-466e-5p
- mmu-miR-1187
- mmu-miR-466m-5p
- mmu-miR-466i-5p
- mmu-let-7e-5p
- mmu-miR-1192
- mmu-miR-669m-3p
- mmu-miR-340-5p
- mmu-miR-466p-5p
- mmu-miR-297a-5p
- mmu-miR-15a-5p
- mmu-miR-466e-3p
- mmu-miR-466h-5p
- mmu-miR-297b-3p
- mmu-miR-467g
- mmu-let-7a-5p

microRNA set: positive regulation of monoatomic ion transport (GO:0043270)
